Organism: Xenopus laevis
Source: Gene Ontology annotations
Aspect: biological process
Evidence codes: ISS sequence or structural similarity

Genes annotated directly (1):
- cdh2.L (cadherin 2 L homeolog): acts upstream of or within, ISS

Further genes annotated to more specific terms (4):
- sox10.L (SRY-box 10 L homeolog)
- olig2.L (oligodendrocyte lineage transcription factor 2 L homeolog)
- pou2f1.S (POU class 2 homeobox 1 S homeolog)
- mettl14.L (methyltransferase 14, N6-adenosine-methyltransferase non-catalytic subunit L homeolog)

GO term: glial cell differentiation
The process in which a relatively unspecialized cell acquires the specialized features of a glial cell.
Identifier: GO:0010001
Synonyms: glia cell differentiation; neuroglia differentiation
Parent terms: is a cell differentiation; part of gliogenesis
Child terms with annotated genes: glial cell fate commitment (1); glial cell development (1); oligodendrocyte differentiation (2); radial glial cell differentiation (2)
